PFOCR Pathway Figure Associations 2024
Organism: Homo sapiens
Source: Harmonizome
Sets of genes/proteins extracted from pathway figures in research publications using optical character recognition, updated for 2024

BAD, CDC25B, CDC25C, YWHAG, YWHAH (PMC11050413__F10; Mechanistic map illustrates the role of NDUFA6-DT as a sponge for miR-455-3p in gliomas, disrupting its ability to suppress YWHAH/YWHAG expression (Pathway Figure Optical Character Recognition, ))
MRGPRD, SIRT3, SOD2 (PMC10529750__F6; Oxidative Stress in Multiple Exercise-Regulated Bone Homeostasis (Pathway Figure Optical Character Recognition, ))
ATF4, JUND, KEAP1, MAF (PMC10974036__F12; Recent Advances in the Nutritional Value, Chemical Compositions, Pharmacological Activity, and Application Value of Orychophragmus violaceus: A Comprehensive Review (Pathway Figure Optical Character Recognition, ))
BDNF, CDK5, DRD1, DRD2 (PMC2891948__F2; Addicted Synapse: Mechanisms of Synaptic and Structural Plasticity in Nucleus Accumbens (Pathway Figure Optical Character Recognition, ))
GFAP, HES1, NFIA, SOX9 (PMC11172187__F1; Gliogenic switch during brain development (Pathway Figure Optical Character Recognition, ))
EIF4B, EIF4E, MTOR, PDCD4, RPS6 (PMC2707240__F2; Proposed model for As2O3-dependent activation of the mTOR pathway in a negative feedback regulatory manner in malignant cells (Pathway Figure Optical Character Recognition, ))
EGFR, PTEN, ULK1 (PMC11274515__F1; Signaling cascades of autophagy in hepatocellular carcinoma cells (HCCs) (Pathway Figure Optical Character Recognition, ))
BDNF, JAK2, LIF, OSM, STAT3 (PMC3124359__F1; Estrogenic effects on gp130 signaling (Pathway Figure Optical Character Recognition, ))
MDM2, TSG101 (PMC1201394__F4; Cell Cycle Arrest and Cell Death Are Controlled by p53-dependent and p53-independent Mechanisms in Tsg101-deficient Cells (Pathway Figure Optical Character Recognition, ))
CDH1, GPX4, NLRP3 (PMC11351392__F3; Targeting the Nrf2/HO-1 axis for the treatment of IBD (Pathway Figure Optical Character Recognition, ))
AHR, AIP, ARNT, CYP1A1, CYP1B1, KLF6 (PMC11012155__F1; Endocrine Disruption Chemical-Regulated Aryl Hydrocarbon Receptor Activity in the Pathogenesis of Pancreatic Diseases and Cancer (Pathway Figure Optical Character Recognition, ))
BAD, CDC37, MTOR, RHEB (PMC2225983__F3; PI3K-AKT pathway is transcriptionally regulated throughout the lactation cycle (Pathway Figure Optical Character Recognition, ))
BAX, BID, PROC (PMC1618798__F2; Intrinsic apoptotic signaling pathway (Pathway Figure Optical Character Recognition, ))
CDH1, EGFR, IGF1R, MMP3, PAK1, RAC1 (PMC11240352__F4; Cetuximab mechanism of action and summary of how RAC1 and RAC1B could contribute to the known mechanisms of cetuximab resistance in CRC (Pathway Figure Optical Character Recognition, ))
EGF, EGR1, ELK1, REST, SRF (PMC2686679__F12; Signaling pathway leading to Egr-1 biosynthesis in thrombin or carbachol-stimulated 39M1-81 cells (Pathway Figure Optical Character Recognition, ))
CD4, CD80, MTOR (PMC11124422__F3; APS on ICIs, CAR-T therapy, and DC cancer vaccines within the TME (Pathway Figure Optical Character Recognition, ))
FLNC, PDGFRA, PHLPP1 (PMC10854597__F8; FAK signaling in FLNC cardiomyopathy (Pathway Figure Optical Character Recognition, ))
CHIA, CP, NAGA (PMC155392__F3; Predicted pathways for degradation, transport, and metabolism of chitin by M (Pathway Figure Optical Character Recognition, ))
KLF4, NOTCH1, TF (PMC10377897__F3; KV Channel-Interacting Proteins in the Neurological and Cardiovascular Systems: An Updated Review (Pathway Figure Optical Character Recognition, ))
GAL, GNE, NANS (PMC11011055__F7; Targeting Siglec–Sialylated MUC1 Immune Axis in Cancer (Pathway Figure Optical Character Recognition, ))
APC, NODAL, PTEN, SMAD7, SMO (PMC2572856__F1; Aging of signal transduction pathways, and pathology (Pathway Figure Optical Character Recognition, ))
BAX, PGP, PTEN (PMC10975298__F1; Mechanisms of drug resistance in cancer cells (Pathway Figure Optical Character Recognition, ))
BCAM, CD36, CD44, CD47, VCAM1 (PMC3237253__F3; Adhesion of sickle red blood cells to the endothelium and cell activation (Pathway Figure Optical Character Recognition, ))
EGFR, PDK1, SRC (PMC2724047__F6; Activation of the Akt (insulin signaling pathway) and FXR by bile acids in hepatocytes (Pathway Figure Optical Character Recognition, ))
CD36, FAS, SIRT1 (PMC10473922__F9; Huangqin decoction alleviates lipid metabolism disorders and insulin resistance in nonalcoholic fatty liver disease by triggering Sirt1/NFKB pathway (Pathway Figure Optical Character Recognition, ))
CD24, ERBB2, KIT, RELB (PMC3236328__F2; The differentiation hierarchy within the mammary epithelium and potential relationships with breast cancer subtypes (Pathway Figure Optical Character Recognition, ))
ICAM1, SKI, TRAF4 (PMC2886300__F2; Role of ROS in TNFA induced endothelial dysfunction (Pathway Figure Optical Character Recognition, ))
DLL4, PIGF (PMC2634670__F1; Strategies to inhibit the VEGF signalling pathway (Pathway Figure Optical Character Recognition, ))
DGKE, KEAP1, MITF, TFE3 (PMC10376991__F8; An Autophagy-Associated MITF–GAS5–miR-23 Loop Attenuates Vascular Oxidative and Inflammatory Damage in Sepsis (Pathway Figure Optical Character Recognition, ))
CD44, FOXM1, FOXO3, PDHA1, PHB1, UCHL3 (PMC11077374__F8; FOXO3-FOXM1 axis in regulating drug resistance in pancreatic cancer (Pathway Figure Optical Character Recognition, ))
